Disease: autosomal recessive progressive external ophthalmoplegia with mitochondrial DNA deletions 5
Species: Danio rerio
Database: Alliance of Genome Resources disease annotations
Description: A chronic progressive external ophthalmoplegia that has material basis in homozygous or compound heterozygous mutation in the TOP3A gene on chromosome 17p11.2.
Identifier: DOID:0111524
Synonyms: PEOB5; progressive external ophthalmoplegia, autosomal recessive 5
Parent terms: is a Progressive External Ophthalmoplegia with Mitochondrial DNA Deletions, Autosomal Recessive
Evidence codes: IEA electronic annotation

Associated genes (1):
- top3a (DNA topoisomerase III alpha): implicated via orthology, IEA based on TOP3A (Hsa)
